hsa-miR-4795-5p
Homo sapiens, Harmonizome dataset TargetScan Predicted Nonconserved microRNA Targets

Link: http://www.targetscan.org/cgi-bin/targetscan/vert_70/targetscan.cgi?mirg=hsa-miR-4795-5p
Set type: microRNA
Association: target gene-microRNA associations predicted using nonconserved miRNA seed sequences
Measurement: association by computational motif search

Genes (454):
SPARCL1, CBLIF, TTYH3, SULT1C2, ASAH1, RNASE7, EXOC7, ZNF681, SS18L1, IGF2BP1, PNPLA1, IMPACT, SLAMF6, NLRP11, RGS6, TTC12, RRP36, UBASH3A, AGPAT5, VCPKMT, HELLS, DBT, PCYOX1, THTPA, DPF2,
RNLS, MARCHF2, MATN2, CDH10, EIF1AD, INSC, GPR68, RASSF10, ADORA3, CCDC186, AOPEP, HDAC4, C5orf24, ZNF417, COBLL1, GPX5, C9orf57, CD22, RBM5, RMI2, CLEC2B, DIP2A, ASPN, IKBIP, MOSMO,
NFS1, VEZF1, PPEF2, CHGB, H2AC14, PLEKHN1, CELF3, SDE2, RAB3GAP2, ZFP30, NSD3, ZNF264, GABRR1, PBX4, RETNLB, HAO1, SELE, LAMB4, SIRPB1, LUC7L2, KLHDC8A, IL17F, AFAP1, ERMP1, ACOX3,
CHD6, NCOR1, EGLN1, PKN2, MXD3, ANO2, AP1AR, UQCR10, METTL23, ANKRD22, FNDC7, PPFIBP1, CCDC3, UST, SLC44A5, GAB3, NCAM1, CLU, SEMA3F, TBX3, METTL13, SYNPO2, PRLHR, BEST1, ZNF80,
EDAR, SLC25A34, MTRNR2L10, RADX, MAOA, GNPDA2, MTRNR2L3, SEPTIN3, SMIM43, ARFIP2, SFTPA1, NEK2, RBM23, CYP4V2, RFFL, STRA6, FKTN, CMTM6, SFTPA2, ADIRF, STK32B, DZIP1L, COL26A1, ANKRD34C, PGK1,
PLEKHA8, IFNGR1, NPY5R, DHRS12, CLEC5A, PCNP, HMGCS1, NET1, ALKBH3, LINC02693, KCNS1, SAE1, BAZ1B, DDIT4L, SLCO3A1, F2RL1, ABCD3, LUZP1, GUCA2A, CHRNA5, BDH2, MTRNR2L1, LZTS2, OSTM1, RP1,
NHERF4, C10orf67, POLR1D, BSDC1, TMX4, GPNMB, IRX2, IGF2BP2, SLC39A11, TERF2, DLEU7, LHFPL5, PLPPR5, SHISA9, MTUS1, CARINH, MTMR2, MORN4, STXBP5, CDK1, BBS10, IDI2, RBM41, LIN28B, COPA,
IGSF9B, ZNF543, SPTBN4, ACBD7, OLFM2, SCNN1G, ONECUT2, CNTF, IGFL1, SLC14A1, SYNM, PPP1R9B, ADRA1A, SLITRK4, SFXN1, B4GALT6, MED14, B3GALT4, FMOD, CEP85, MRPS35, ANKRD29, METTL1, CLEC12B, ALB,
SELPLG, LDHA, HES6, ANKRD42, GOLGA6L1, CEP350, EXOC6, TMCO4, CCL5, UPK3B, CACNB2, SLITRK2, SNRNP40, F2RL3, GRIA4, LSAMP, NOS2, UHRF2, NSMCE3, ATP10A, ZNF146, MTRNR2L5, SH3BGR, DNAJB12, GOLGA6L6,
RAB25, GTF2E2, C4orf33, AQP10, B3GALT6, PDE1C, PRH2, ENTREP1, ANKS6, ZNF780B, FBLN1, TMEM92, ZDHHC17, NDUFA9, MCC, PAG1, RNASE6, ZNF440, GPM6A, SLC7A1, DENND11, HOXC11, ALX4, NEUROG1, SLC38A1,
CCT5, NAALAD2, FLVCR1, MPV17L2, CSNK1G3, VAX1, SPOCK1, E2F7, LDOC1, ASB16-AS1, KLHL6, FGFR1, TM9SF3, UCN2, TBC1D14, CFHR3, AMER3, HSD11B2, DCLK3, NT5C1B, STIMATE, PXYLP1, DGKI, TTC33, KRTAP4-5,
DNAAF3, CFHR4, PLN, KCNE1, FKBP10, CEP97, RUBCN, PCBP2, SLC13A5, FAM241A, MATR3, JPT2, TMEM106B, EPG5, SLC16A14, TCP11L2, TMEFF1, TNFRSF25, MLLT10, EPS15L1, SAXO1, GAS2, ALDH5A1, CD82, ZNF493,
PLIN3, SORBS1, SLC16A6, PFDN2, SOST, SYS1, IL34, SMYD1, MTCL2, GAD2, PFAS, KIAA0408, STMP1, PHPT1, RHOA, DAZAP2, MSANTD3-TMEFF1, FNTB, CHURC1-FNTB, PLPPR2, TBC1D25, VPS37A, MOB3A, NUP43, STK17A,
MOB1B, KANSL1L, PALM2AKAP2, LCE2C, RAD52, NECAP2, UBAP1, SLC11A2, NDUFAF6, USP12, CLTC, ACAT1, CPSF7, ISCA2, AKAP12, ACAA2, EFHC1, HYOU1, RBP1, OTULINL, PIP4K2A, DOK2, CDC42EP3, MAGOHB, UPK1A,
RAB17, CYP27A1, DHX58, BCL2L14, MRPL35, ITGAX, CHD8, LETMD1, ASB14, SCRT2, ZNF639, TDP1, RFX4, CDR2, TM4SF18, NFYC, FOXL2NB, WDR64, DYNAP, WFDC6, VWA5A, TRIM22, TSPYL1, TRIM24, ARSB,
ARK2N, ZNF684, FAM20A, ELP1, RBBP8NL, WNK2, UTP14C, KRTAP4-12, ANGPTL1, ZNF568, ARL6IP1, SLC60A2, KL, MAP6D1, DPYSL2, ASB1, SELL, PSTPIP2, RBPMS, DNAAF5, ZNF567, FANCM, EIF1AX, UQCC6, TECPR1,
MCCC2, BMERB1, GCKR, WDR77, CD4, SERINC5, ECT2, ASF1B, TNFSF12, TRDMT1, GCOM1, CCSER2, PGAP4, PATE3, AARSD1, CLMP, ADCY3, ZNF20, CCNL2, ADD3, TMEM200B, NUDT3, AQP9, SOX12, KATNAL2,
ACSS3, ZNF800, RPS10-NUDT3, CDC42, VPS13C, TP53, RBMXL1, MRPS14, PTGIS, AEN, CALCOCO2, ENO2, TRIM65, SMARCA5, AHI1, KCNT1, LDHAL6A, FSTL1, MICAL3, EIF3B, SCLT1, ZNF182, ROBO4, LGI4, FEN1,
LAMTOR3, OSBPL1A, ZNF558, BAZ2A
